# Congenital neutropenia

Organism: Homo sapiens
Source: DisGeNET, all sources
Class: Congenital Abnormality

Score 0.3 or more (12):
HAX1, VPS45, ELANE, CSF3R, G6PC3, GFI1, JAGN1, GATA2, WAS, LAMTOR2, RMRP, CXCR4

Score 0.1 to 0.3 (3):
TCIRG1, AK2, CSF3

Score below 0.1, mostly text-mined (53):
- CD34 (CD34 molecule)
- LEF1 (lymphoid enhancer binding factor 1)
- G6PC1 (glucose-6-phosphatase catalytic subunit 1)
- CSF1R (colony stimulating factor 1 receptor)
- STAT5A (signal transducer and activator of transcription 5A)
- STAT5B (signal transducer and activator of transcription 5B)
- AKT1 (AKT serine/threonine kinase 1)
- CAMP (cathelicidin antimicrobial peptide)
- CDKN2A (cyclin dependent kinase inhibitor 2A)
- CSF2 (colony stimulating factor 2)
- RPS19 (ribosomal protein S19)
- S100A9 (S100 calcium binding protein A9)
- SRI (sorcin)
- CDK2AP2 (cyclin dependent kinase 2 associated protein 2)
- SUB1 (SUB1 regulator of transcription)
- RPP14 (ribonuclease P/MRP subunit p14)
- SF3B6 (splicing factor 3b subunit 6)
- H3P8 (H3 histone pseudogene 8)
- ARHGDIA (Rho GDP dissociation inhibitor alpha)
- ARHGDIB (Rho GDP dissociation inhibitor beta)
- ATP2A2 (ATPase sarcoplasmic/endoplasmic reticulum Ca2+ transporting 2)
- BCL2 (BCL2 apoptosis regulator)
- RUNX1 (RUNX family transcription factor 1)
- RUNX1T1 (RUNX1 partner transcriptional co-repressor 1)
- CD33 (CD33 molecule)
- CD40LG (CD40 ligand)
- CEBPB (CCAAT enhancer binding protein beta)
- CHD2 (chromodomain helicase DNA binding protein 2)
- CTNNB1 (catenin beta 1)
- DECR1 (2,4-dienoyl-CoA reductase 1)
- SLC37A4 (solute carrier family 37 member 4)
- HCLS1 (hematopoietic cell-specific Lyn substrate 1)
- HOXB8 (homeobox B8)
- IL1A (interleukin 1 alpha)
- IL1B (interleukin 1 beta)
- IL3 (interleukin 3)
- CXCR2 (C-X-C motif chemokine receptor 2)
- KIT (KIT proto-oncogene, receptor tyrosine kinase)
- LCN2 (lipocalin 2)
- LTF (lactotransferrin)
- PTPN6 (protein tyrosine phosphatase non-receptor type 6)
- PTPN11 (protein tyrosine phosphatase non-receptor type 11)
- RAC2 (Rac family small GTPase 2)
- SCN1A (sodium voltage-gated channel alpha subunit 1)
- SLPI (secretory leukocyte peptidase inhibitor)
- TP53 (tumor protein p53)
- KAT6A (lysine acetyltransferase 6A)
- NR0B2 (nuclear receptor subfamily 0 group B member 2)
- HUWE1 (HECT, UBA and WWE domain containing E3 ubiquitin protein ligase 1)
- NAMPT (nicotinamide phosphoribosyltransferase)
- CLPB (ClpB family mitochondrial disaggregase)
- WNT3A (Wnt family member 3A)
- VPS13B (vacuolar protein sorting 13 homolog B)

UMLS: C0340970
